CREBRF (Homo sapiens): relations recorded in curated interaction databases

CREBRF interacts with ATF1 (IntAct/BioGRID) [PMID 28514442, 33961781]; BTRC (BioGRID) [PMID 25900982]; CD2BP2 (IntAct/BioGRID) [PMID 17353931]; CREB3 (IntAct) [PMID 18391022]; CREBL2 (IntAct/BioGRID) [PMID 32296183]; GRB7 (IntAct/BioGRID) [PMID 32296183]; HSPA8 (IntAct/BioGRID) [PMID 30021884]; MID2 (IntAct/BioGRID) [PMID 32296183]; NAA10 (IntAct/BioGRID) [PMID 32296183]; NAA11 (IntAct/BioGRID) [PMID 32296183]; VIRMA (BioGRID) [PMID 29507755].